Compound: VINBURNINE
Species: Homo sapiens
Database: Probes & Drugs

Targets (4):
- CHRM4 (cholinergic receptor muscarinic 4): allosteric modulator; biochemical pActivity 4.6
- CHRM3 (cholinergic receptor muscarinic 3): allosteric modulator, neutral; biochemical pActivity 5.2
- CHRM2 (cholinergic receptor muscarinic 2): neutral; biochemical pActivity 4.2
- CHRM1 (cholinergic receptor muscarinic 1): neutral; biochemical pActivity 5.1
